SRSF8 (Homo sapiens): relations recorded in curated interaction databases

SRSF8 interacts with ADARB1 (BioGRID) [PMID 33961781]; ANLN (BioGRID) [PMID 31586073]; APOBEC3D (IntAct/BioGRID) [PMID 28514442, 33961781]; APP (BioGRID) [PMID 21244100, 21832049]; ATM (IntAct/BioGRID) [PMID 26496610]; BTRC (BioGRID) [PMID 36199071]; CCDC88A (IntAct/BioGRID) [PMID 26496610]; CCDC9 (BioGRID) [PMID 33961781]; CD81 (BioGRID) [PMID 23463506]; CIT (BioGRID) [PMID 31586073]; CLCN2 (IntAct/BioGRID) [PMID 26496610]; CLK1 (BioGRID) [PMID 34133714]; CLK2 (IntAct/BioGRID) [PMID 28514442, 33961781, 34133714]; CLK3 (IntAct/BioGRID) [PMID 28514442, 32296183, 33961781, 34133714]; DDX41 (IntAct) [PMID 25920683]; DOCK8 (IntAct/BioGRID) [PMID 32203420]; ECT2 (BioGRID) [PMID 31586073]; EED (BioGRID) [PMID 24457600]; EIF4A3 (IntAct) [PMID 23084401]; EIF4ENIF1 (BioGRID) [PMID 34133714]; ELAVL1 (BioGRID) [PMID 19322201]; ELAVL2 (IntAct/BioGRID) [PMID 28514442, 33961781]; ERH (BioGRID) [PMID 33961781]; FAM120A (BioGRID) [PMID 33961781]; FOLR1 (BioGRID) [PMID 34185411].
SRSF8 interacts with H4C1 (BioGRID) [PMID 30804502]; H4C11 (BioGRID) [PMID 30804502]; H4C12 (BioGRID) [PMID 30804502]; H4C13 (BioGRID) [PMID 30804502]; H4C14 (BioGRID) [PMID 30804502]; H4C15 (BioGRID) [PMID 30804502]; H4C16 (BioGRID) [PMID 30804502]; H4C2 (BioGRID) [PMID 30804502]; H4C3 (BioGRID) [PMID 30804502]; H4C4 (BioGRID) [PMID 30804502]; H4C5 (BioGRID) [PMID 30804502]; H4C6 (BioGRID) [PMID 30804502]; H4C8 (BioGRID) [PMID 30804502]; H4C9 (BioGRID) [PMID 30804502]; HDLBP (BioGRID) [PMID 36244648]; HNRNPC (BioGRID) [PMID 33961781]; HNRNPUL2 (BioGRID) [PMID 33961781]; IGSF8 (BioGRID) [PMID 23463506]; IL36RN (IntAct/BioGRID) [PMID 28514442, 33961781]; KIF20A (BioGRID) [PMID 31586073]; KIF23 (BioGRID) [PMID 31586073]; KRTAP12-2 (IntAct/BioGRID) [PMID 32296183]; LARP4B (BioGRID) [PMID 33961781]; LUC7L (IntAct/BioGRID) [PMID 26186194, 28514442, 34133714]; LUC7L2 (IntAct/BioGRID) [PMID 26186194, 28514442, 33961781, 34133714].
SRSF8 interacts with MAGEB2 (BioGRID) [PMID 33961781]; MAGOH (IntAct/BioGRID) [PMID 23084401]; MECP2 (IntAct/BioGRID) [PMID 28514442]; METTL14 (BioGRID) [PMID 36597993]; MKI67 (IntAct/BioGRID) [PMID 26949251]; NGB (BioGRID) [PMID 31405213]; NKAPD1 (IntAct/BioGRID) [PMID 28514442, 33961781]; NMRAL1 (BioGRID) [PMID 31796584]; NR2C2 (BioGRID) [PMID 30463901]; NXF1 (BioGRID) [PMID 34133714]; NXF2 (IntAct/BioGRID) [PMID 28514442, 33961781]; NXF2B (IntAct/BioGRID) [PMID 28514442, 33961781]; PABPC5 (BioGRID) [PMID 33961781]; PAN2 (BioGRID) [PMID 23398456]; PIP4K2A (IntAct/BioGRID) [PMID 28514442, 33961781]; PLEKHA4 (BioGRID) [PMID 31091453]; PRC1 (BioGRID) [PMID 31586073]; PRPF38A (BioGRID) [PMID 34133714]; PRPF6 (BioGRID) [PMID 34133714]; PRR3 (BioGRID) [PMID 33961781]; PUF60 (BioGRID) [PMID 33961781]; RAD18 (BioGRID) [PMID 31076518]; RAF1 (BioGRID) [PMID 36244648]; RALY (BioGRID) [PMID 33961781]; RBM26 (BioGRID) [PMID 34133714].
SRSF8 interacts with RBMX2 (BioGRID) [PMID 33961781]; RPL15 (BioGRID) [PMID 33961781]; RPS19 (BioGRID) [PMID 33961781]; SAP18 (BioGRID) [PMID 33961781]; SFN (BioGRID) [PMID 17361185]; SNIP1 (IntAct/BioGRID) [PMID 26186194, 28514442, 33961781]; SNRNP48 (BioGRID) [PMID 34133714]; SNRNP70 (IntAct/BioGRID) [PMID 28514442, 29802200, 33961781]; SNRPA (BioGRID) [PMID 34133714]; SNRPC (BioGRID) [PMID 33961781]; SNX27 (BioGRID) [PMID 34315543]; SREK1 (IntAct/BioGRID/HPRD) [PMID 14559993, 26186194, 28514442, 33961781]; SRPK1 (IntAct/BioGRID) [PMID 23602568]; SRPK2 (IntAct/BioGRID) [PMID 23602568, 32296183, 33961781, 34133714]; SRSF3 (IntAct/BioGRID) [PMID 32296183, 34133714]; SRSF4 (BioGRID) [PMID 33961781]; SRSF5 (BioGRID) [PMID 33961781]; SRSF6 (BioGRID) [PMID 33961781]; SRSF7 (BioGRID) [PMID 33961781]; ST13 (BioGRID) [PMID 34133714]; SUZ12 (BioGRID) [PMID 24457600]; THRAP3 (BioGRID) [PMID 33961781]; TRA2A (IntAct/BioGRID) [PMID 26186194, 28514442, 33961781]; TRA2B (IntAct/BioGRID) [PMID 32296183]; U2AF2 (BioGRID) [PMID 33961781].
SRSF8 interacts with UBE2I (BioGRID) [PMID 34133714]; WDR83 (BioGRID) [PMID 34133714]; YWHAG (IntAct/BioGRID) [PMID 28514442, 33961781]; YWHAH (IntAct/BioGRID) [PMID 26496610, 28514442, 33961781]; YWHAZ (IntAct/BioGRID) [PMID 26496610]; ZBTB2 (BioGRID) [PMID 33301849]; ZBTB47 (BioGRID) [PMID 33961781]; ZC3H11A (BioGRID) [PMID 33961781]; ZC3H18 (IntAct/BioGRID) [PMID 28514442, 29298432, 33961781]; ZRANB1 (BioGRID) [PMID 35944360].